protein heterooligomerization
Macaca mulatta, Gene Ontology annotations

The process of creating protein oligomers, compounds composed of a small number, usually between three and ten, of component monomers that are not all identical. Oligomers may be formed by the polymerization of a number of monomers or the depolymerization of a large protein polymer.

Identifier: GO:0051291
Synonyms: protein heterooligomer assembly; protein heterooligomer biosynthesis; protein heterooligomer biosynthetic process; protein heterooligomer formation
Parent terms: is a protein complex oligomerization
Child terms with annotated genes: protein heterotetramerization (13)
Aspect: biological process
Evidence codes: IEA electronic annotation

Genes annotated directly: involved in, IEA (5):
- TMEM120B (transmembrane protein 120B)
- MAT2A (methionine adenosyltransferase 2A)
- ZNF777 (zinc finger protein 777)
- CALHM3 (calcium homeostasis modulator 3)
- CALHM1 (calcium homeostasis modulator 1)

Further genes annotated to more specific terms (13):
- CBR4 (carbonyl reductase 4)
- CPSF6 (cleavage and polyadenylation specific factor 6)
- CPSF7 (cleavage and polyadenylation specific factor 7)
- FARSA (phenylalanyl-tRNA synthetase subunit alpha)
- FARSB (phenylalanyl-tRNA synthetase subunit beta)
- GRIA3 (glutamate ionotropic receptor AMPA type subunit 3)
- HSD17B8 (hydroxysteroid 17-beta dehydrogenase 8)
- KRT1 (keratin 1)
- KRT10 (keratin 10)
- NUDT21 (nudix hydrolase 21)
- PKD1 (polycystin 1, transient receptor potential channel interacting)
- PKD2 (polycystin 2, transient receptor potential cation channel)
- RRM1 (ribonucleotide reductase catalytic subunit M1)
